# post-anal tail morphogenesis

Organism: Sus scrofa
Source: Gene Ontology annotations
Aspect: biological process
Evidence codes: IEA electronic annotation

The process in which a post-anal tail is generated and organized. A post-anal tail is a muscular region of the body that extends posterior to the anus. The post-anal tail may aid locomotion and balance.

Genes annotated directly (2):
- NPR2 (natriuretic peptide receptor 2): involved in, IEA
- PRICKLE1 (prickle planar cell polarity protein 1): involved in, IEA

Identifier: GO:0036342
Parent terms: is a anatomical structure morphogenesis
